GO term: nucleotide-sugar biosynthetic process
Species: Homo sapiens
Database: Gene Ontology annotations
Description: The chemical reactions and pathways resulting in the formation of nucleotide-sugars, any nucleotide-carbohydrate in which the distal phosphoric residue of a nucleoside 5'-diphosphate is in glycosidic linkage with a monosaccharide or monosaccharide derivative.
Identifier: GO:0009226
Synonyms: nucleotide-sugar anabolism; nucleotide-sugar biosynthesis; nucleotide-sugar formation; nucleotide-sugar synthesis
Parent terms: is a nucleotide-sugar metabolic process; is a carbohydrate derivative biosynthetic process; is a nucleoside phosphate biosynthetic process
Child terms with annotated genes: UDP-N-acetylglucosamine biosynthetic process (10); CMP-N-acetylneuraminate biosynthetic process (4); UDP-glucuronate biosynthetic process (1); GDP-mannose biosynthetic process (6); UDP-D-xylose biosynthetic process (1); CMP-keto-3-deoxy-D-manno-octulosonic acid biosynthetic process (1); GDP-L-fucose biosynthetic process (6)
Aspect: biological process
Evidence codes: IEA electronic annotation

Genes annotated directly (1):
- GFUS (GDP-L-fucose synthase): involved in, IEA

Further genes annotated to more specific terms (27):
GMPPB, GFPT1, UAP1L1, GMDS, FPGT, UAP1, CMAS, HK1, GFPT2, FUOM, PMM2, FCSK, GMPPA, GNPDA2, MPI, SLC35C1, UGDH, GNE, NAGK, UXS1, NANP, PGM3, PMM1, AMDHD2, NANS,
GNPDA1, GNPNAT1
